lumenal side of endoplasmic reticulum membrane
Danio rerio, Gene Ontology annotations

The leaflet of the endoplasmic reticulum membrane that faces the lumen, including any protein embedded in, attached to, or peripherally associated with it.

Identifier: GO:0098553
Parent terms: is a lumenal side of membrane; part of endoplasmic reticulum membrane
Aspect: cellular component
Evidence codes: IBA biological aspect of ancestor

Genes annotated directly (2):
- hm13 (histocompatibility (minor) 13): is active in, IBA
- sppl2b (signal peptide peptidase like 2B): is active in, IBA
